Extracellular Matrix
Mus musculus, miEAA, miRWalk Organs mature

microRNAs (16):
- mmu-miR-216a-5p
- mmu-miR-21a-5p
- mmu-miR-29a-3p
- mmu-miR-27b-3p
- mmu-miR-706
- mmu-miR-143-3p
- mmu-miR-497a-5p
- mmu-miR-155-5p
- mmu-miR-30a-5p
- mmu-miR-30c-5p
- mmu-miR-192-5p
- mmu-miR-215-5p
- mmu-miR-29b-3p
- mmu-miR-125b-5p
- mmu-miR-15a-5p
- mmu-miR-29c-3p
